Hemophilia
Homo sapiens, Enrichr library Rare Diseases AutoRIF Gene Lists

Set type: genes associated with a disease
Resource: https://amp.pharm.mssm.edu/geneshot/

Genes (105):
ABO ABR ADA ADAMTS13 AGA AHR ANG APC APCS ARC BAD BAX BCR BPI C2 CAD CAST CCR5 CD14 CD34 CD4 CD40 CD46 CD63 CD86
CIC CRP CTLA4 DMD EGFR F10 F11 F2 F5 F7 F8 F9 FGA FGB FGG FOXP3 FURIN GAL GALE GAN GLA GP1BA HAL HLA-A HLA-DRA
HLA-DRB1 HP IL10 IL4 IL6 INS ITGA2B JAK2 KIT KY LMAN1 LRP1 MARCO MARK2 MCFD2 MSC MSN MTHFR PF4 PGD POLE POLI PRKN PROCR PROS1
PTGS2 PTS REN RHO SCD SERPINA5 SERPINC1 SERPING1 SMS SOX2 SPR SRC SRI SRL STH TAT TF TFPI TG TGFB1 THBD TLE5 TLR4 TLR9 TNF
TTPA TYR UBC VEGFA VWF
